Organism: Macaca mulatta
Source: Gene Ontology annotations
Aspect: molecular function
Evidence codes: IBA biological aspect of ancestor; IEA electronic annotation

Genes annotated directly (1):
- SMG7 (SMG7 nonsense mediated mRNA decay factor): enables, IBA

Genes annotated directly: enables, IEA (13):
DCP2, DHX36, DKC1, EXOSC10, GAR1, HNRNPU, NAF1, NHP2, PARN, SNRPB, SOX7, WRAP53, XRN1

Genes annotated directly: enables, IBA; IEA (5):
NOP10 SMG5 SMG6 TEP1 TERT

GO term: telomerase RNA binding
Binding to the telomerase RNA template.
Identifier: GO:0070034
Parent terms: is a RNA binding
